Organism: Homo sapiens
Source: Harmonizome dataset Reactome Pathways 2024
Set type: pathway
Association: protein-pathway associations from curated pathways
Measurement: association by literature curation

Genes (18):
DBH, ASMT, DUOX1, DUOX2, PNMT, TSHB, DIO2, TPH1, SLC5A5, DDC, AANAT, TPO, TPH2, CGA, DIO1, DIO3, TH, IYD

Gene list: Metabolism of amine-derived hormones
Link: https://reactome.org/PathwayBrowser/#/R-HSA-209776
